# Squamous cell carcinoma of the head and neck

Organism: Homo sapiens
Source: Enrichr library Rare Diseases GeneRIF ARCHS4 Predictions
Set type: genes associated with a disease
Resource: https://www.ncbi.nlm.nih.gov/gene/about-generif

Genes (200):
ABCC1, ABCD1, ABL1, ACIN1, ACTN1, ACTN4, ADAM15, ADAM9, AKT1, AKT1S1, ANAPC2, ANKRD52, ANXA11, APH1A, ARHGEF11, ARHGEF2, ATP13A3, ATXN7L3, B4GALT5, BAG6, BAX, BCL3, BCL9L, BLTP2, CALR,
CANT1, CAPN1, CAPN2, CAPNS1, CAPZB, CARM1, CCAR2, CCDC71, CD151, CDC42BPB, CEBPB, CENPB, CHMP4B, CHPF2, CKAP4, CLPTM1, CMTR1, CNOT12, CRTAP, CTNNA1, CYFIP1, DLST, DNM2, ECE1, EHD1,
EHD4, EIF3B, EIF4G1, ELF4, ERF, ERGIC1, FAM120A, FBRS, FLII, FLNA, FOSL2, FURIN, GAA, GAK, GALNT2, GANAB, GATAD2A, GCN1, GNAI2, GNB2, GPR107, GRINA, GRN, HDGF, HDLBP,
HELZ2, HNRNPL, HNRNPUL1, ICAM1, IER3, IGF2R, INF2, INPPL1, INTS1, IRAK1, ISY1-RAB43, ITGB5, KDM5C, KHSRP, KLF16, LAMC1, LAMP1, LASP1, LMNA, LMNB2, LRP10, LRRC59, MAN2B1, MAPKAPK2, METRNL,
MGAT1, MGAT4B, MICALL1, MINK1, MMP14, MOGS, MVP, MYH9, MYO1C, MYO1E, MYO9B, MYOF, NACC1, NCOR2, NDST1, NECTIN2, NFE2L1, NFKB2, NIBAN2, NOP9, NOTCH2, NUCB1, OGFR, P4HB, PACSIN2,
PCNX3, PFKFB3, PHRF1, PIEZO1, PIM3, PKM, PLCB3, PLEKHM2, PLXNB2, PNPLA6, PPARD, PRKCSH, PRRC2A, PTBP1, PTPN1, PVR, PXN, RAB1B, RAB35, RAB5C, RAD23B, RARG, RELB, RNF19B, RPS6KA4,
RRBP1, S100A11, SART1, SBNO2, SCAF1, SDC4, SDF4, SEC16A, SEC61A1, SEPTIN9, SHC1, SLC16A3, SLC39A7, SLC4A2, SMG5, SNX33, SNX9, SPHK1, SPSB1, SQSTM1, SRC, SRXN1, STRN4, SUPT6H, SURF4,
SZRD1, TAOK2, TFE3, TICAM1, TIMP2, TLN1, TMBIM1, TMEM127, TMEM63B, TNIP1, TPD52L2, TPM4, TRAF7, TRIM25, TRIP10, TSPAN4, U2AF2, UBE2Z, UPF1, VASP, WDR1, YKT6, ZC3H12A, ZC3H7B, ZDHHC5
